GO term: transmembrane receptor protein serine/threonine kinase activity
Species: Xenopus laevis
Database: Gene Ontology annotations
Description: Combining with a signal and transmitting the signal from one side of the membrane to the other to initiate a change in cell activity by catalysis of the reaction: ATP protein serine = ADP + protein serine phosphate, and ATP + protein threonine = ADP + protein threonine phosphate.
Identifier: GO:0004675
Parent terms: is a protein serine/threonine kinase activity; is a transmembrane receptor protein kinase activity
Child terms with annotated genes: transforming growth factor beta receptor activity (3); activin receptor activity (1)
Aspect: molecular function
Evidence codes: IEA electronic annotation

Genes annotated directly: enables, IEA (20):
tgfbr2l.L, acvr2a.S, bmpr1b.S, acvr2a.L, bmpr1b.L, acvr1.L, tgfbr2.L, acvr1b.S, acvrl1.L, tgfbr1.S, bmpr1a.L, tgfbr2.S, acvr1b.L, bmpr2.S, acvr2b.S, slurp1l.S, acvr2b.L, bmpr1a.S, acvr1.S, bmpr2.L
